Gene set: Atypical dual specificity phosphatase
Species: Homo sapiens
Database: Harmonizome dataset InterPro Predicted Protein Domain Annotations
Link: https://www.ebi.ac.uk/interpro/entry/IPR020417
Set type: protein domain
Association: protein-protein domain associations by sequence similarity to domain signatures
Measurement: association by computational motif search

Genes (13):
DUSP1 DUSP10 DUSP13B DUSP14 DUSP15 DUSP18 DUSP19 DUSP21 DUSP22 DUSP26 DUSP29 DUSP3 STYXL2
